Organism: Homo sapiens
Source: DisGeNET, all sources
Class: Disease or Syndrome

Score below 0.1, mostly text-mined (9):
TRIM21 CD40LG COL4A5 HARS1 IFN1@ PRTN3 HARS2 SLC2A10 NCR3

Disease: Antisynthetase syndrome
UMLS: C2609059
